Organism: Homo sapiens
Source: miEAA, miRTarBase mature

microRNAs (1):
- hsa-miR-139-5p

microRNA set: ZHX2
